eukaryotic translation elongation factor 1 complex
Arabidopsis thaliana, Gene Ontology annotations

A multisubunit nucleotide exchange complex that binds GTP and aminoacyl-tRNAs, and catalyzes their codon-dependent placement at the A-site of the ribosome. In humans, the complex is composed of four subunits, alpha, beta, delta and gamma.

Identifier: GO:0005853
Parent terms: is a protein-containing complex; part of cytoplasm
Aspect: cellular component
Evidence codes: IEA electronic annotation

Genes annotated directly: part of, IEA (4):
- AT2G18110 (Translation elongation factor EF1B/ribosomal protein S6 family protein)
- AT5G12110 (elongation factor 1-beta 1)
- AT5G19510 (Translation elongation factor EF1B/ribosomal protein S6 family protein)
- eEF-1Bb1 (translation elongation factor EF1B/ribosomal protein S6 family protein)
